Organism: Homo sapiens
Source: Enrichr library TRANSFAC and JASPAR PWMs
Set type: genes with a predicted binding motif of a transcription factor near the promoter
Resource: http://jaspar.genereg.net/html/DOWNLOAD/

Genes (1407):
ABCA8, ABCA9, ABCB1, ABCB7, ABCC9, ABHD16A, ABHD3, ABLIM1, ACAD10, ACADSB, ACER2, ACMSD, ACR, ACSL5, ACSM3, ACTR3, ADAM15, ADAM28, ADAMDEC1, ADCYAP1, ADGB, ADGRF1, ADGRF3, ADGRG2, ADGRL3,
ADGRL4, ADH4, ADH7, ADHFE1, ADORA3, AFF2, AFP, AGL, AGO3, AGO4, AGPS, AHR, AHRR, AIFM1, AK3, AKAP19, AKAP7, AKR1D1, ALG9, ALKBH8, ALPK1, AMD1, AMELY, AMMECR1, AMTN,
ANK2, ANK3, ANKFN1, ANKMY1, ANKRD13C-DT, ANKRD22, ANKRD28, ANKS1B, ANKS4B, ANO2, ANO4, ANO6, AP1AR, APLF, APOD, APOL3, APOO, APP, APPL2, ARAF, ARB2A, ARHGAP28, ARHGAP32, ARHGEF39, ARHGEF9,
ARL14EP, ARL6, ARLN, ARPP21, ARSB, ARSG, ARSJ, ARSK, ART3, ASAH1, ASB11, ASB15, ASB9, ASCC3, ASPN, ASTN1, ATAD3B, ATF2, ATF6B, ATF7, ATG12, ATL2, ATOH7, ATP10D, ATP5F1E,
ATP6AP2, ATP6V1D, ATP9B, ATXN7, AURKB, AVPR1A, AZI2, B3GALT1, B3GNT4, BAALC, BAZ2A, BBS7, BCAP29, BCHE, BCKDHB, BCL2L14, BCORL1, BDNF, BET1, BICRAL, BIRC2, BIRC3, BIRC8, BLID, BLM,
BLTP1, BMI1, BMP10, BMP5, BMPR1B, BOD1, BOK, BRD10, BTF3, BTLA, BTN3A2, BUB3, C10orf53, C10orf67, C14orf39, C17orf58, C1orf146, C1orf56, C1QTNF7, C21orf91, C4BPB, C4orf33, C5orf34, C6, C6orf163,
C6orf89, CAB39L, CABCOCO1, CABLES1, CABS1, CACNA2D4, CALD1, CALHM4, CALHM6, CAND1, CAP2, CAPN3, CAPN7, CAPNS2, CAPZA2, CARD18, CARD8, CASP10, CASP5, CATSPERB, CBLB, CBLN4, CBR1, CBX2, CCDC125,
CCDC18, CCDC180, CCDC28A, CCDC68, CCDC7, CCDC90B, CCNJL, CCNT1, CCP110, CCR2, CCR7, CD163, CD200R1, CD27, CD36, CD40LG, CD69, CD84, CDC42SE2, CDC50B, CDC73, CDH12, CDH7, CDH9, CDK15,
CDK2AP1, CDK7, CDR1, CDS1, CDY1, CELF1, CENPC, CEP126, CEP128, CEP63, CEP70, CFAP299, CFAP47, CFAP61, CFAP68, CFAP69, CFH, CFHR5, CH25H, CHIA, CHMP4B, CHORDC1, CHPF2, CHRDL1, CHRNA1,
CHST9, CHSY1, CHURC1, CHURC1-FNTB, CIAO2A, CILK1, CLCA1, CLDN2, CLEC12A, CLEC2B, CLEC2D, CLEC7A, CLIC5, CLLU1, CLRN2, CLUL1, CMKLR2, CNGA1, CNKSR2, CNOT2, CNR1, CNTN3, COG6, COL11A1, COL28A1,
COL5A2, COL6A5, COL6A6, COMMD10, COMMD2, COX17, COX7C, CP, CPA3, CPAP, CPEB3, CPLX4, CPN1, CPS1, CR1L, CRADD, CRBN, CREBZF, CREM, CRISP1, CRISP2, CRISPLD1, CRLS1, CRP, CRYGS,
CSDE1, CSMD3, CSN3, CSNK1A1L, CSNK2A1, CSRNP3, CSTF2T, CT47B1, CT83, CTLA4, CTNNA3, CTSC, CTXN2, CWC22, CXCL1, CXCL10, CXCL13, CXCL3, CYB5A, CYLC1, CYTH4, DACH2, DAOA, DAW1, DCDC1,
DCN, DCTN1, DCTN2, DCTN6, DCUN1D5, DDX17, DDX18, DDX3X, DEFA6, DEFB110, DENND4C, DGKH, DHFR, DHFR2, DHRS7B, DHRS9, DHX36, DHX40, DIPK2A, DIS3, DLG2, DLG3, DLGAP1, DLGAP5, DMD,
DMP1, DNAJB14, DNAJB4, DNAJC1, DNAJC2, DNAJC21, DNAJC6, DNASE2B, DNHD1, DNTT, DOK5, DPP10, DPY19L1, DPY19L2, DSG1, DSPP, DTHD1, DTNA, DTNBP1, DUSP21, DUSP28, DYNAP, DYRK1A, DYTN, E2F6,
E2F7, EBLN2, EBNA1BP2, EDIL3, EDNRB, EED, EEF1B2, EEF1E1, EEF2, EEIG2, EFCAB12, EFCAB3, EFEMP1, EGFLAM, EGLN1, EHHADH, EID1, EIF2B2, EIF4A2, ELAVL4, ELF1, ELL2, ELMOD2, ELOA2, ELOVL5,
ELP4, ENAM, ENPP1, ENPP2, ENPP4, ENTHD1, ENTPD7, ENTREP1, EP400, EPB41, EPB41L2, EPC1, EPHA3, EPS15, EPSTI1, ERG, ERGIC3, ERMARD, ERN2, ESD, ESR1, ESYT2, ETNK1, ETS1, ETV1,
EVI2B, EXD2, EXOC6, EXPH5, EYA1, EYA2, F2RL2, FAABTP, FABP4, FAM110A, FAM117A, FAM149A, FAM151B, FAM174B, FAM177B, FAM194C, FAM228A, FAM229B, FAM24B, FAM47C, FAM53C, FAN1, FANCF, FAP, FAXDC2,
FBP2, FBXO10, FBXO28, FBXO48, FCAMR, FCER1A, FCRL5, FDCSP, FER, FERMT1, FGB, FGF13, FGF7, FGFBP3, FGG, FGL1, FKTN, FLJ44635, FMNL2, FMO2, FMO5, FN1, FNIP2, FNTB, FOLH1,
FOXD1, FOXP2, FOXR2, FRA10AC1, FREM1, FSCB, FXR1, FZD1, FZD6, GABPB1, GABRA1, GABRG1, GAGE1, GAGE7, GALK2, GARIN1B, GARIN6, GARNL3, GATAD1, GBA3, GBE1, GBP4, GC, GCLM, GCNT1,
GCSAM, GDAP1, GDAP2, GDE1, GDF10, GDI2, GFM2, GIMAP1, GIMAP1-GIMAP5, GIMAP4, GIMAP6, GIT2, GJD4, GK2, GLIPR1L2, GLO1, GLOD4, GLT8D2, GLYAT, GMNN, GNG10, GNGT1, GNPNAT1, GNRH1, GOLGB1,
GOLM1, GOLT1A, GOPC, GPM6A, GPR149, GPR171, GPR22, GPR52, GPR82, GRAMD2B, GRHL3, GRIA4, GRIK2, GRK3, GRM3, GRM8, GRPEL1, GRPR, GSDMC, GSTA5, GSTO1, GYG2, HABP2, HAND2, HDAC9,
HDLBP, HDX, HEATR4, HEATR6, HEPACAM2, HEPH, HEXIM2, HGD, HINT1, HJURP, HLA-DQA1, HMGB1, HMGB4, HNRNPU, HRH4, HSD11B1, HSD17B11, HSD3B1, HSD3B2, HSPB8, HYDIN, HYLS1, ICA1, IDO2, IFI27,
IFI30, IFITM3, IFNA10, IFNA2, IFNB1, IFNGR1, IFT27, IFT38, IFT57, IFT70B, IGDCC4, IGF1, IGFBP1, IGSF5, IL13RA1, IL17A, IL17D, IL18RAP, IL19, IL1R2, IL1RAP, IL22RA2, IL23R, IL26, IL36B,
IL38, IMMP1L, INCENP, ING2, INPP5K, IRAG1, IRF6, ISY1-RAB43, ITGA1, ITGBL1, ITK, JADE1, JAK1, JAKMIP2, JCHAIN, KAAG1, KANK1, KAT7, KBTBD2, KBTBD3, KBTBD7, KCNC2, KCNE4, KCNIP4, KCNJ16,
KCNMB2, KCNMB3, KCNMB4, KCNU1, KCTD6, KDM4D, KDM4E, KDM5C, KIAA0513, KIF18A, KIF4B, KIF7, KIFAP3, KIR3DL3, KL, KLHL13, KLHL4, KLHL41, KLHL6, KLHL7, KLRC1, KLRC2, KLRC3, KLRG1, KLRK1,
KMO, KNL1, KPNA4, KRABD5, KRT1, KRT12, KRT24, KRT6B, KRT6C, KRT81, KRTAP1-1, KRTAP12-1, KRTAP13-2, KRTAP19-6, KRTAP19-8, KRTAP20-3, KRTAP26-1, KRTAP3-1, KRTAP3-2, KRTAP4-12, KRTAP7-1, KRTAP9-3, L3MBTL4, LACC1, LAMA2,
LAMB4, LAMTOR3, LANCL1, LAPTM4A, LCE1B, LCE1C, LCE3E, LDHB, LEMD1, LEPR, LETM2, LGI1, LGSN, LHFPL1, LIG4, LIMCH1, LIMS1, LIMS2, LIN54, LIN7A, LIN7C, LINC02909, LINC03122, LINC03124, LIPA,
LIPM, LLPH, LMAN1, LMBRD1, LMO3, LMOD2, LNP1, LOC154872, LOC644538, LPAR4, LRGUK, LRRC4C, LRRC66, LRRC7, LRRIQ1, LRRN3, LRTOMT, LSM6, LURAP1L, LYPD5, LYZL1, LYZL6, M1AP, MACF1, MAGEA11,
MAGEB16, MAGEB6, MAGED1, MAGED2, MAP1B, MAP2K5, MAP3K20, MAP4K5, MAP9, MAPK10, MAPK7, MARF1, MARVELD2, MAT1A, MATCAP2, MATR3, MBD3L3, MBD3L4, MBD3L5, MBNL2, MBNL3, MC4R, MCC, MCF2, MCM9,
MCTP2, MCUB, MCUR1, MDGA2, MDM4, ME1, MED20, MED27, MED8, MEF2A, MEIS2, METAP1, METTL14, METTL21C, MGAT4C, MGST1, MICU1, MINPP1, MIR646HG, MLH3, MLIP, MMADHC, MMP20, MMP27, MNAT1,
MNDA, MOCS2, MOSPD2, MPHOSPH8, MPP1, MPP4, MPP7, MPV17, MPZL3, MRO, MROH2B, MROH9, MRPL1, MRPL50, MRPS30, MS4A3, MS4A4A, MS4A6A, MSANTD2, MSANTD4, MSRA, MSX2, MTCH2, MTERF2, MTF2,
MTIF3, MTRF1, MTRNR2L7, MTUS1, MUC7, MYCT1, MYF5, MYH2, MYO16, NAA11, NAA15, NAALADL2, NACA2, NADK2, NAP1L1, NAP1L2, NAPG, NARF, NBEA, NBN, NBPF11, NCKAP5, NCOA1, NCOA4, NCR1,
NCR2, NDE1, NDP, NDST4, NDUFA10, NDUFA5, NDUFAB1, NDUFAF2, NDUFB5, NDUFB8, NDUFS4, NEDD1, NEIL3, NEK11, NEMP1, NEMP2, NFKBIZ, NIM1K, NKAPL, NKRF, NLGN4X, NMBR, NME9, NMT2, NNT,
NOAZFP, NOL4, NOL6, NOL8, NOLC1, NONO, NOX3, NPHS2, NPY, NPY2R, NR2F2, NR3C1, NRG1, NRP2, NRXN1, NRXN3, NSMAF, NT5E, NTS, NUCKS1, NUDT12, NUMB, NUP155, NXPE1, NXPE4,
NXT1, NYAP2, OCLM, OCLN, ODAM, ODF2L, ODR4, ODZ3, OGT, OLFML2B, OLFML3, OMD, OOSP2, OPRM1, OR10J1, OR10W1, OR11A1, OR11H2, OR12D3, OR13A1, OR2W5, OR51B2, OR51E2, OR51I1, OR51M1,
OR51Q1, OR52A4P, OR52K2, OR52N4, OR52N5, OR56A1, OR5B2, OR6A2, OR9Q1, ORC4, OSBPL1A, OSBPL6, OTUD5, OTUD6B, OXR1, P2RY1, PABPC1L, PABPC5, PACRG, PALLD, PALMD, PARP11, PARP4, PARP8, PAXBP1,
PBLD, PBX1, PCDH11X, PCDH11Y, PCDH15, PCDHA11, PCDHA12, PCDHA2, PCDHA4, PCDHA6, PCDHB10, PCDHB7, PCDHGA8, PCDHGB7, PCLO, PCSK2, PCTP, PDC, PDE11A, PDE1A, PDE4B, PDE4D, PDE4DIP, PDE6C, PDE6H,
PDE7A, PELO, PEX19, PF4V1, PGAP2, PGBD1, PGK2, PGM3, PGRMC2, PHACTR2, PHACTR4, PHF20L1, PHF6, PHLPP2, PHTF2, PHYHIPL, PIGM, PIGO, PIGU, PIGY, PJA2, PKIB, PKP4, PLA2G7, PLAA,
PLAAT1, PLAC8L1, PLCZ1, PLEKHA1, PLEKHA5, PLEKHS1, PLGRKT, PLN, PLPPR1, PLS1, PLS3, PLSCR1, PMCH, PMP2, PMPCB, POC1B, POF1B, POLE3, POLG2, POLR1B, POMT1, POP1, POSTN, POU1F1, POU3F4,
PPBP, PPDPFL, PPIP5K2, PPM1D, PPOX, PPP1R1C, PPP1R36, PPP2R2B, PPP2R3A, PPP2R5A, PPP3R2, PRAMEF12, PRCP, PRDM1, PRDM2, PRG2, PRICKLE2, PRIM2, PRKACB, PRKG1, PRL, PROK2, PRPF18, PRPF38A, PRR15,
PRR27, PRR32, PRR9, PRSS12, PRSS3, PRSS58, PSMA1, PSMD6, PSME3, PTCHD4, PTGER4, PTGS2, PTPN22, PTRH2, PTTG1, PUM3, QDPR, QRFPR, QTRT2, RAB11FIP1, RAB21, RAB40AL, RAB5A, RAB9A, RAD50,
RAD54L2, RAG2, RAI14, RALBP1, RALGAPA1, RALGAPB, RAPGEF4, RASAL1, RASSF3, RASSF8, RBFOX2, RBM18, RBMXL2, RCHY1, RECQL, REDIC1, REEP3, REG3G, REM1, RERE, RETREG1, RFC4, RFESD, RFX4, RGS13,
RGS21, RGS4, RHAG, RHBDD2, RIMS2, RIOK1, RIT2, RNASE12, RNASE9, RNF139, RNF2, RNF217, RORB, RPL17, RPN2, RSAD2, RSRC2, RTCB, RTL1, RTL3, RTL8B, RTN4, RXFP2, S100G, S1PR3,
SAMD12, SAMD3, SAMSN1, SATB1, SBF2, SCEL, SCG2, SCG5, SCGB3A2, SCHIP1, SCIN, SCLT1, SCMH1, SCN2A, SCN3A, SCRG1, SCUBE2, SEC23B, SECISBP2L, SEL1L, SEMA3C, SEMG1, SEPSECS, SERPINE2, SERPINI2,
SESN1, SF3B5, SGCG, SGK1, SHANK2, SHISA3, SHOC1, SHOC2, SHQ1, SHROOM3, SIDT1, SIGLECL1, SIKE1, SKA1, SLAMF6, SLC10A2, SLC11A2, SLC16A7, SLC17A1, SLC17A4, SLC1A3, SLC22A9, SLC23A2, SLC23A3, SLC24A5,
SLC25A12, SLC25A32, SLC25A36, SLC25A40, SLC25A46, SLC26A7, SLC30A8, SLC30A9, SLC35A3, SLC35A5, SLC35F3, SLC37A1, SLC38A6, SLC41A2, SLC4A4, SLC4A5, SLC4A7, SLC5A4, SLC8A3, SLC9B2, SLCO1A2, SLCO1B1, SLCO1B3, SLCO6A1, SLF2,
SLITRK2, SLITRK4, SLITRK6, SMAD3, SMAP2, SMARCA1, SMNDC1, SMR3A, SNTN, SNX1, SNX9, SORBS2, SOX5, SP8, SPAG6, SPAM1, SPANXN2, SPATA17, SPATA31J1, SPMIP5, SPOPL, SPRED2, SPRR2A, SPRR2E, SPRY3,
SREK1IP1, SRPK2, SRSF8, SSRP1, ST6GALNAC5, ST7, STAMBPL1, STARD4, STEEP1, STIMATE, STIMATE-MUSTN1, STK31, STK39, STK4, STX17, STX7, STYK1, SUCLG1, SUCNR1, SUGT1, SULF1, SULT1C2, SULT1C4, SYBU, SYNE1,
SYNE2, SYNM, SYT4, SYTL5, SZT2, TADA1, TAF1A, TAF5L, TAF7L, TAFA4, TAGLN3, TANC2, TAP2, TAS2R1, TAS2R31, TAS2R43, TAS2R9, TASP1, TAX1BP1, TBC1D19, TBXAS1, TCEAL1, TCEAL2, TCEAL6, TCF12,
TCN1, TDO2, TDRD3, TDRD5, TECRL, TEKT3, TES, TESPA1, TEX9, TF, TFAP2D, TFB1M, TFDP2, TFEC, TFG, TGM5, THAP6, THEMIS, THOC1, THSD4, THUMPD1, TIFAB, TINAG, TJP2, TLCD3A,
TLK1, TLR4, TM7SF3, TM9SF4, TMCC1, TMEM106A, TMEM140, TMEM14B, TMEM154, TMEM200C, TMEM217, TMEM244, TMEM245, TMEM267, TMEM33, TMEM41B, TMPRSS11BNL, TMX1, TMX4, TNFRSF10A, TNFSF13B, TNIP3, TNNI3K, TNPO1, TOM1L1,
TOMM70, TOPORS, TP53RK, TP63, TPD52L1, TPGS2, TPM3, TPR, TRAM1, TRAT1, TREM1, TRIM49, TRIM49C, TRIM49D2, TRIM51, TRIM55, TRIM72, TRIP11, TRMT1L, TRPA1, TRPC7, TRPM3, TSEN15, TSG101, TSHB,
TSHZ2, TSLIG3A, TSPAN13, TSPAN18, TTC39A, TTC39B, TTC39C, TTLL12, TTN, TUBE1, TXLNGY, UBAP2L, UBE2A, UBE2E1, UBE2E3, UBE2S, UBE4A, UBL3, UBXN4, UFM1, UGT2B10, UGT8, ULK4, UNC50, UNC5CL,
UNC93A, UPK1B, UPP2, USO1, USP47, UTS2B, VAMP4, VCAN, VCX3B, VDR, VEGFD, VEPH1, VIP, VLDLR, VN1R1, VNN1, VPS13B, VPS36, VPS37C, VTA1, VWA2, WARS2, WASHC4, WDR17, WDR3,
WDR49, WFDC11, WFDC13, XCR1, XIRP2, XKR6, XPNPEP2, XRN1, XYLB, YPEL2, ZBTB20, ZBTB33, ZC3H13, ZC3H6, ZCCHC17, ZDBF2, ZMAT4, ZMPSTE24, ZMYM4, ZMYND11, ZNF165, ZNF169, ZNF17, ZNF217, ZNF221,
ZNF222, ZNF223, ZNF248, ZNF281, ZNF292, ZNF304, ZNF322, ZNF385B, ZNF407, ZNF417, ZNF443, ZNF470, ZNF486, ZNF527, ZNF529, ZNF548, ZNF573, ZNF577, ZNF583, ZNF644, ZNF695, ZNF766, ZNF772, ZNF799, ZNF84,
ZPBP, ZPBP2, ZSCAN1, ZSCAN30, ZSWIM8, ZWINT, ZXDC

Set: MYB (human)
